KEGG_LYSOSOME
Homo sapiens, MSigDB 2026.2.Hs, KEGG legacy pathways

Lysosome. Lysosomes are membrane-delimited organelles in animal cells serving as the cell's main digestive compartment to which all sorts of macromolecules are delivered for degradation. They contain more than 40 hydrolases in an acidic environment (pH of about 5). After synthesis in the ER, lysosomal enzymes are decorated with mannose-6-phosphate residues, which are recognized by mannose-6-phosphate receptors in the trans-Golgi network. They are packaged into clathrin-coated vesicles and are transported to late endosomes. Substances for digestion are acquired by the lysosomes via a series of processes including endocytosis, phagocytosis, and autophagy.

Exact source: hsa04142

Members (121):
ABCA2 ABCB9 ACP2 ACP5 AGA AP1B1 AP1G1 AP1M1 AP1M2 AP1S1 AP1S2 AP1S3 AP3B1 AP3B2 AP3D1 AP3M1 AP3M2 AP3S1 AP3S2 AP4B1 AP4E1 AP4M1 AP4S1 ARSA ARSB
ARSG ASAH1 ATP6AP1 ATP6V0A1 ATP6V0A2 ATP6V0A4 ATP6V0B ATP6V0C ATP6V0D1 ATP6V0D2 ATP6V1H CD164 CD63 CD68 CLN3 CLN5 CLTA CLTB CLTC CLTCL1 CTNS CTSA CTSB CTSC CTSD
CTSE CTSF CTSG CTSH CTSK CTSL CTSO CTSS CTSV CTSW CTSZ DNASE2 DNASE2B ENTPD4 FUCA1 GAA GALC GALNS GBA1 GGA1 GGA2 GGA3 GLA GLB1 GM2A
GNPTAB GNPTG GNS GUSB HEXA HEXB HGSNAT HYAL1 IDS IDUA IGF2R LAMP1 LAMP2 LAMP3 LAPTM4A LAPTM4B LAPTM5 LGMN LIPA M6PR MAN2B1 MANBA MCOLN1 MFSD8 NAGA
NAGLU NAGPA NAPSA NEU1 NPC1 NPC2 PLA2G15 PPT1 PPT2 PSAP PSAPL1 SCARB2 SGSH SLC11A1 SLC11A2 SLC17A5 SMPD1 SORT1 SUMF1 TCIRG1 TPP1
